Set: SMAD2/SMAD3:SMAD4 Heterotrimer Regulates Transcription R-HSA-2173796
Species: Homo sapiens
Database: Enrichr library Reactome 2022
Set type: genes taking part in a curated pathway
Resource: https://reactome.org/download-data

Genes (36):
CCNC CCNK CCNT1 CCNT2 CDK8 CDK9 CDKN2B COL1A2 DAND5 E2F4 E2F5 EP300 FURIN HDAC1 MAPK1 MAPK3 MEN1 MYC RBL1 RNASEH2A RNF111 RPS27A SERPINE1 SMAD2 SMAD3
SMAD4 SMAD7 TFDP1 TFDP2 TGIF1 TGIF2 UBA52 UBB UBC WWTR1 YBX1
